Organism: Homo sapiens
Source: DoRothEA
Confidence scale: A (highest, curated) to E (lowest, predicted from motifs or co-expression)

Confidence C, negative mode of regulation (46):
- AHRR (aryl hydrocarbon receptor repressor)
- ANK3 (ankyrin 3)
- ARHGAP26 (Rho GTPase activating protein 26)
- ARID5B (AT-rich interaction domain 5B)
- BRD4 (bromodomain containing 4)
- CABIN1 (calcineurin binding protein 1)
- CBFA2T3 (CBFA2/RUNX1 partner transcriptional co-repressor 3)
- CCND2 (cyclin D2)
- CCND3 (cyclin D3)
- CFLAR (CASP8 and FADD like apoptosis regulator)
- DENND3 (DENN domain containing 3)
- DUSP22 (dual specificity phosphatase 22)
- EIPR1 (EARP complex and GARP complex interacting protein 1)
- FOXO3 (forkhead box O3)
- GFOD1 (Gfo/Idh/MocA-like oxidoreductase domain containing 1)
- GMDS (GDP-mannose 4,6-dehydratase)
- GPCPD1 (glycerophosphocholine phosphodiesterase 1)
- HDAC4 (histone deacetylase 4)
- HDAC7 (histone deacetylase 7)
- IL4R (interleukin 4 receptor)
- IRF4 (interferon regulatory factor 4)
- JADE1 (jade family PHD finger 1)
- LDLR (low density lipoprotein receptor)
- LITAF (lipopolysaccharide induced TNF factor)
- LPP (LIM domain containing preferred translocation partner in lipoma)
- MAP3K8 (mitogen-activated protein kinase kinase kinase 8)
- MAPKAPK3 (MAPK activated protein kinase 3)
- NCOA7 (nuclear receptor coactivator 7)
- OSBPL10 (oxysterol binding protein like 10)
- PLCG2 (phospholipase C gamma 2)
- PRDM1 (PR/SET domain 1)
- RHOQ (ras homolog family member Q)
- RNF213 (ring finger protein 213)
- SEMA4B (semaphorin 4B)
- SLA (Src like adaptor)
- ST3GAL1 (ST3 beta-galactoside alpha-2,3-sialyltransferase 1)
- SYNE2 (spectrin repeat containing nuclear envelope protein 2)
- SYPL1 (synaptophysin like 1)
- TCF3 (transcription factor 3)
- TLE3 (TLE family member 3, transcriptional corepressor)
- TNK2 (tyrosine kinase non receptor 2)
- TNS3 (tensin 3)
- TPM4 (tropomyosin 4)
- UBALD2 (UBA like domain containing 2)
- UMODL1 (uromodulin like 1)
- ZFAT (zinc finger and AT-hook domain containing)

Transcription factor: BCL6 (BCL6 transcription repressor)
